Organism: Homo sapiens
Source: TFLink, small- and large-scale evidence (part 4 of 4)

Targets, continued:
SLC22A14, SLC22A15, SLC22A23, SLC22A4, SLC22A5, SLC23A1, SLC24A1, SLC24A3, SLC25A1, SLC25A10, SLC25A11, SLC25A12, SLC25A13, SLC25A14, SLC25A15, SLC25A16, SLC25A17, SLC25A19, SLC25A20, SLC25A22, SLC25A23, SLC25A24, SLC25A25, SLC25A26, SLC25A27,
SLC25A28, SLC25A29, SLC25A3, SLC25A30, SLC25A32, SLC25A33, SLC25A35, SLC25A36, SLC25A37, SLC25A38, SLC25A39, SLC25A4, SLC25A40, SLC25A42, SLC25A43, SLC25A44, SLC25A45, SLC25A46, SLC25A48, SLC25A5, SLC25A51, SLC25A53, SLC25A6, SLC26A11, SLC26A2,
SLC26A5, SLC26A6, SLC27A1, SLC27A2, SLC27A3, SLC27A4, SLC27A5, SLC27A6, SLC29A1, SLC29A2, SLC29A3, SLC2A1, SLC2A11, SLC2A12, SLC2A13, SLC2A3, SLC2A4, SLC2A4RG, SLC2A5, SLC2A6, SLC2A8, SLC2A9, SLC30A1, SLC30A10, SLC30A4,
SLC30A5, SLC30A6, SLC30A7, SLC30A9, SLC31A1, SLC31A2, SLC33A1, SLC33A2, SLC34A1, SLC35A1, SLC35A2, SLC35A3, SLC35A4, SLC35A5, SLC35B1, SLC35B2, SLC35B3, SLC35B4, SLC35C1, SLC35D1, SLC35D3, SLC35D4, SLC35E1, SLC35E2B, SLC35E3,
SLC35E4, SLC35F1, SLC35F2, SLC35F3, SLC35F5, SLC35F6, SLC35G1, SLC35G2, SLC35G6, SLC35H1, SLC36A1, SLC36A3, SLC36A4, SLC37A1, SLC37A2, SLC37A3, SLC38A1, SLC38A10, SLC38A12, SLC38A2, SLC38A5, SLC38A6, SLC38A7, SLC38A9, SLC39A1,
SLC39A10, SLC39A11, SLC39A13, SLC39A14, SLC39A3, SLC39A6, SLC39A7, SLC39A8, SLC39A9, SLC3A2, SLC40A1, SLC41A1, SLC41A2, SLC41A3, SLC43A1, SLC43A2, SLC43A3, SLC44A1, SLC44A2, SLC45A4, SLC46A3, SLC47A2, SLC48A1, SLC49A4, SLC4A11,
SLC4A1AP, SLC4A2, SLC4A4, SLC4A5, SLC4A7, SLC4A8, SLC50A1, SLC51A, SLC5A2, SLC5A3, SLC5A6, SLC60A1, SLC60A2, SLC61A1, SLC66A1, SLC66A2, SLC66A3, SLC67A1, SLC67A2, SLC68A1, SLC6A15, SLC6A16, SLC6A4, SLC6A5, SLC6A6,
SLC6A8, SLC6A9, SLC71A1, SLC71A2, SLC71A3P, SLC75A1, SLC7A1, SLC7A11, SLC7A2, SLC7A4, SLC7A5, SLC7A6, SLC7A6OS, SLC7A7, SLC8A1, SLC8A2, SLC9A1, SLC9A2, SLC9A4, SLC9A5, SLC9A6, SLC9A7, SLC9A8, SLC9A9, SLC9B1,
SLC9B2, SLC9C1, SLC9C2, SLC9D1, SLCO2B1, SLCO3A1, SLCO4A1, SLCO4C1, SLCO5A1, SLF1, SLF2, SLFN11, SLFN12, SLFN12L, SLFN13, SLFN5, SLIRP, SLIRP-OT1, SLIT2, SLIT3, SLITRK5, SLITRK6, SLK, SLMAP, SLPI,
SLTM, SLU7, SLX4, SLX4IP, SLX9, SMAD1, SMAD2, SMAD3, SMAD4, SMAD5, SMAD6, SMAD7, SMAGP, SMAP1, SMAP2, SMARCA2, SMARCA4, SMARCA5, SMARCAD1, SMARCAL1, SMARCB1, SMARCC1, SMARCC2, SMARCD1, SMARCD2,
SMARCD3, SMARCE1, SMC1A, SMC1B, SMC2, SMC3, SMC4, SMC5, SMC6, SMCHD1, SMCO1, SMCO4, SMCR8, SMG1, SMG5, SMG6, SMG7, SMG8, SMG9, SMIM1, SMIM10, SMIM10L1, SMIM10L2A, SMIM10L2B, SMIM12,
SMIM13, SMIM14, SMIM15, SMIM19, SMIM20, SMIM26, SMIM29, SMIM30, SMIM36, SMIM43, SMIM5, SMIM7, SMIM8, SMIM9, SMKR1, SMNDC1, SMO, SMOC1, SMPD1, SMPD2, SMPD3, SMPD4, SMPDL3A, SMS, SMTN,
SMU1, SMUG1, SMURF1, SMURF2, SMYD2, SMYD3, SMYD4, SMYD5, SNAI1, SNAI2, SNAI3, SNAP23, SNAP29, SNAP47, SNAP91, SNAPC1, SNAPC2, SNAPC3, SNAPC4, SNAPC5, SNAPIN, SNCA, SND1, SNED1, SNF8,
SNIP1, SNN, SNPH, SNRK, SNRNP200, SNRNP25, SNRNP27, SNRNP35, SNRNP40, SNRNP48, SNRNP70, SNRPA, SNRPA1, SNRPB, SNRPB2, SNRPC, SNRPD1, SNRPD2, SNRPD3, SNRPE, SNRPF, SNRPG, SNTA1, SNTB1, SNTB2,
SNTG1, SNTN, SNU13, SNUPN, SNW1, SNX1, SNX10, SNX11, SNX12, SNX13, SNX14, SNX15, SNX16, SNX17, SNX18, SNX19, SNX2, SNX20, SNX21, SNX22, SNX24, SNX25, SNX27, SNX29, SNX3,
SNX30, SNX31, SNX32, SNX33, SNX4, SNX5, SNX6, SNX7, SNX8, SOAT1, SOAT2, SOBP, SOCS1, SOCS2, SOCS3, SOCS4, SOCS5, SOCS6, SOCS7, SOD1, SOD2, SOHLH2, SON, SORBS1, SORBS2,
SORBS3, SORD, SORL1, SORT1, SOS1, SOS2, SOST, SOWAHA, SOWAHB, SOWAHC, SOWAHD, SOX12, SOX13, SOX2, SOX30, SOX5, SOX6, SOX7, SOX9, SP1, SP100, SP110, SP140, SP140L, SP2,
SP3, SP4, SP5, SP6, SP7, SPA17, SPACA3, SPACA5, SPACA6, SPACA9, SPAG1, SPAG16, SPAG17, SPAG4, SPAG5, SPAG6, SPAG7, SPAG8, SPAG9, SPAM1, SPART, SPAST, SPATA1, SPATA12, SPATA13,
SPATA16, SPATA17, SPATA2, SPATA20, SPATA24, SPATA2L, SPATA32, SPATA33, SPATA4, SPATA45, SPATA6, SPATA6L, SPATA7, SPATC1, SPATC1L, SPATS2, SPATS2L, SPC24, SPC25, SPCS1, SPCS2, SPCS3, SPDL1, SPECC1, SPECC1L,
SPEF1, SPEF2, SPEG, SPEN, SPESP1, SPG11, SPG21, SPG7, SPHK1, SPHK2, SPI1, SPIB, SPICE1, SPIDR, SPIN1, SPIN2B, SPIN3, SPIN4, SPINDOC, SPINK2, SPINK5, SPINT1, SPINT2, SPIRE1, SPIRE2,
SPMAP2L, SPMIP1, SPMIP4, SPN, SPNS1, SPNS2, SPOCD1, SPOCK1, SPOCK3, SPON2, SPOP, SPOPL, SPOUT1, SPP1, SPPL2A, SPPL2B, SPPL3, SPR, SPRED1, SPRED2, SPRED3, SPRING, SPRR2A, SPRR2G, SPRTN,
SPRY1, SPRY2, SPRY4, SPRYD3, SPRYD4, SPRYD7, SPSB1, SPSB2, SPSB3, SPTA1, SPTAN1, SPTB, SPTBN1, SPTBN4, SPTBN5, SPTLC1, SPTLC2, SPTSSA, SPTSSB, SPTY2D1, SPX, SQLE, SQOR, SQSTM1, SRA1,
SRBD1, SRC, SRCAP, SRCIN1, SRD5A1, SRD5A3, SREBF1, SREBF2, SREK1, SREK1IP1, SRF, SRFBP1, SRGAP1, SRGAP2, SRGAP2B, SRGAP3, SRGN, SRI, SRM, SRP14, SRP19, SRP54, SRP68, SRP72, SRP9,
SRPK1, SRPK2, SRPRA, SRR, SRRD, SRRM1, SRRM2, SRRM3, SRRM5, SRRT, SRSF1, SRSF10, SRSF11, SRSF2, SRSF3, SRSF4, SRSF5, SRSF6, SRSF7, SRSF8, SRSF9, SRXN1, SS18, SS18L1, SS18L2,
SSB, SSBP1, SSBP2, SSBP3, SSBP4, SSC4D, SSH1, SSH2, SSNA1, SSPN, SSR1, SSR2, SSR3, SSR4, SSRP1, SSTR2, SSU72, SSUH2, SSX2IP, SSX3, ST13, ST20, ST3GAL1, ST3GAL2, ST3GAL4,
ST3GAL5, ST3GAL6, ST6GAL1, ST6GALNAC2, ST6GALNAC3, ST6GALNAC4, ST6GALNAC6, ST7, ST7L, ST8SIA1, ST8SIA2, ST8SIA4, ST8SIA6, STAC, STAG1, STAG2, STAG3, STAM, STAM2, STAMBP, STAMBPL1, STAP1, STAP2, STAR, STARD10,
STARD13, STARD3, STARD3NL, STARD4, STARD5, STARD6, STARD7, STARD8, STARD9, STAT1, STAT2, STAT3, STAT4, STAT5B, STAT6, STAU1, STAU2, STBD1, STC2, STEAP1, STEAP1B, STEAP2, STEAP3, STEEP1, STIL,
STIM1, STIM2, STIMATE, STIMATE-MUSTN1, STIP1, STK10, STK11, STK11IP, STK16, STK17A, STK17B, STK24, STK25, STK26, STK3, STK31, STK32B, STK32C, STK33, STK35, STK36, STK38, STK38L, STK4, STK40,
STKLD1, STMN1, STMN2, STMN3, STMP1, STN1, STOM, STOML1, STOML2, STON2, STOX1, STPG1, STPG2, STPG4, STRA6, STRADA, STRADB, STRAP, STRBP, STRIP1, STRIP2, STRN, STRN3, STRN4, STT3A,
STT3B, STUB1, STUM, STX10, STX11, STX12, STX16, STX16-NPEPL1, STX17, STX18, STX1A, STX1B, STX2, STX3, STX4, STX5, STX6, STX7, STX8, STXBP1, STXBP2, STXBP3, STXBP4, STXBP5, STXBP5L,
STXBP6, STYK1, STYX, STYXL1, SUB1, SUCLA2, SUCLG1, SUCLG2, SUCNR1, SUCO, SUDS3, SUFU, SUGCT, SUGP1, SUGP2, SUGT1, SULF1, SULF2, SULT1C3, SULT2B1, SULT6B1, SUMF1, SUMF2, SUMO1, SUMO2,
SUMO3, SUN1, SUN2, SUN5, SUOX, SUPT16H, SUPT20H, SUPT3H, SUPT4H1, SUPT5H, SUPT6H, SUPT7L, SUPV3L1, SURF1, SURF2, SURF4, SURF6, SUSD1, SUSD3, SUSD4, SUSD6, SUV39H1, SUV39H2, SUZ12, SV2B,
SV2C, SVBP, SVIL, SVIP, SVOP, SVOPL, SWAP70, SWSAP1, SWT1, SYAP1, SYBU, SYCE2, SYCE3, SYCP2, SYCP2L, SYDE2, SYF2, SYK, SYMPK, SYN1, SYN3, SYNCRIP, SYNDIG1L, SYNE1, SYNE2,
SYNGAP1, SYNGR1, SYNGR2, SYNGR3, SYNGR4, SYNJ1, SYNJ2, SYNJ2BP, SYNJ2BP-COX16, SYNM, SYNPO, SYNPO2, SYNPO2L, SYNPR, SYNRG, SYP, SYPL1, SYS1, SYS1-DBNDD2, SYSRN, SYT1, SYT11, SYT14, SYT17, SYT5,
SYT7, SYT8, SYT9, SYTL1, SYTL2, SYTL3, SYVN1, SZRD1, SZT2, TAB1, TAB2, TAB3, TACC1, TACC3, TACO1, TACR1, TACR2, TACSTD2, TADA1, TADA2B, TADA3, TAF1, TAF10, TAF11, TAF12,
TAF13, TAF15, TAF1A, TAF1B, TAF1C, TAF1D, TAF2, TAF3, TAF4, TAF5, TAF5L, TAF6, TAF6L, TAF7, TAF8, TAF9, TAF9B, TAFA2, TAFA3, TAFA5, TAFAZZIN, TAGAP, TAGLN2, TALDO1, TAMALIN,
TAMM41, TANC1, TANGO2, TANGO6, TANK, TAOK1, TAOK2, TAOK3, TAP1, TAP2, TAPBP, TAPBPL, TAPT1, TARBP1, TARBP2, TARDBP, TARS1, TARS2, TARS3, TAS1R1, TAS1R3, TAS2R14, TAS2R38, TASL, TASOR,
TASOR2, TASP1, TATDN1, TATDN3, TAX1BP1, TAX1BP3, TBC1D1, TBC1D10A, TBC1D10B, TBC1D10C, TBC1D12, TBC1D13, TBC1D14, TBC1D15, TBC1D16, TBC1D17, TBC1D19, TBC1D2, TBC1D20, TBC1D22A, TBC1D22B, TBC1D23, TBC1D24, TBC1D25, TBC1D2B,
TBC1D30, TBC1D31, TBC1D32, TBC1D4, TBC1D5, TBC1D7, TBC1D8, TBC1D8B, TBC1D9, TBC1D9B, TBCA, TBCB, TBCC, TBCCD1, TBCD, TBCE, TBCEL, TBCK, TBK1, TBKBP1, TBL1X, TBL1XR1, TBL2, TBL3, TBP,
TBPL1, TBX1, TBX10, TBX2, TBX21, TBX6, TBXAS1, TC2N, TCAF1, TCAF2, TCAF2C, TCAIM, TCEA1, TCEA2, TCEAL1, TCEAL8, TCEAL9, TCEANC, TCEANC2, TCERG1, TCF12, TCF15, TCF19, TCF20, TCF24,
TCF25, TCF3, TCF4, TCF7, TCF7L1, TCF7L2, TCFL5, TCHP, TCIRG1, TCL1A, TCN2, TCOF1, TCP1, TCP11, TCP11L1, TCP11L2, TCTA, TCTN1, TCTN3, TDG, TDH, TDO2, TDP1, TDP2, TDRD10,
TDRD12, TDRD3, TDRD7, TDRKH, TEAD1, TEAD2, TEAD3, TEAD4, TEC, TECPR1, TECPR2, TECR, TEDC1, TEDC2, TEF, TEFM, TEKT2, TEKTIP1, TELO2, TEN1, TENM3, TENM4, TENT2, TENT4A, TENT4B,
TENT5A, TENT5B, TENT5C, TEP1, TEPSIN, TERF1, TERF2, TERF2IP, TERT, TES, TESC, TESK1, TESK2, TESMIN, TESPA1, TET1, TET2, TET3, TEX10, TEX14, TEX15, TEX19, TEX2, TEX22, TEX261,
TEX264, TEX30, TEX38, TEX47, TEX48, TEX53, TEX54, TEX55, TEX9, TFAM, TFAP2A, TFAP2C, TFAP4, TFB1M, TFB2M, TFCP2, TFDP1, TFDP2, TFE3, TFEB, TFEC, TFF1, TFF3, TFG, TFIP11,
TFPI2, TFPT, TFR2, TFRC, TG, TGDS, TGFA, TGFB1, TGFB2, TGFB3, TGFBR2, TGFBR3, TGFBRAP1, TGIF1, TGIF2, TGIF2-RAB5IF, TGM2, TGM5, TGM6, TGOLN2, TGS1, THADA, THAP1, THAP10, THAP11,
THAP12, THAP2, THAP3, THAP4, THAP5, THAP6, THAP7, THAP8, THAP9, THBD, THBS1, THBS3, THBS4, THEM4, THEM6, THEMIS, THG1L, THNSL1, THNSL2, THOC1, THOC2, THOC3, THOC5, THOC7, THOP1,
THRA, THRAP3, THRB, THSD4, THSD8, THTPA, THUMPD1, THUMPD2, THUMPD3, THYN1, TIA1, TIAL1, TIAM1, TICAM1, TICAM2, TICRR, TIFA, TIFAB, TIGAR, TIGD1, TIGD2, TIGD3, TIGD4, TIGD5, TIGD6,
TIGD7, TIGIT, TIMCC, TIMELESS, TIMM10, TIMM10B, TIMM13, TIMM17A, TIMM17B, TIMM21, TIMM22, TIMM23, TIMM23B, TIMM29, TIMM44, TIMM50, TIMM8A, TIMM8B, TIMM9, TIMMDC1, TIMP1, TIMP2, TINCR, TINF2, TIPARP,
TIPE1, TIPE2, TIPIN, TIPRL, TIRAP, TJAP1, TJP1, TJP2, TJP3, TK1, TK2, TKFC, TKT, TLCD1, TLCD3A, TLCD3B, TLCD4, TLCD4-RWDD3, TLCD5, TLDC2, TLE1, TLE2, TLE3, TLE4, TLE5,
TLE6, TLK1, TLK2, TLL2, TLN1, TLN2, TLNRD1, TLR1, TLR10, TLR3, TLR4, TLR5, TLR6, TLR7, TLR9, TM2D1, TM2D2, TM2D3, TM7SF2, TM7SF3, TM9SF1, TM9SF2, TM9SF3, TM9SF4, TMA16,
TMA7, TMBIM1, TMBIM4, TMBIM6, TMC4, TMC5, TMC6, TMC7, TMC8, TMCC1, TMCC2, TMCC3, TMCO1, TMCO4, TMCO6, TMED1, TMED10, TMED2, TMED3, TMED4, TMED5, TMED7, TMED8, TMED9, TMEFF1,
TMEFF2, TMEM101, TMEM102, TMEM105, TMEM106A, TMEM106B, TMEM106C, TMEM107, TMEM108, TMEM109, TMEM11, TMEM114, TMEM115, TMEM116, TMEM117, TMEM119, TMEM120A, TMEM120B, TMEM121, TMEM121B, TMEM123, TMEM126A, TMEM126B, TMEM127, TMEM128,
TMEM129, TMEM130, TMEM131, TMEM131L, TMEM132A, TMEM132B, TMEM134, TMEM135, TMEM138, TMEM139, TMEM140, TMEM141, TMEM143, TMEM144, TMEM145, TMEM147, TMEM14A, TMEM14B, TMEM14C, TMEM150A, TMEM150B, TMEM154, TMEM156, TMEM158, TMEM160,
TMEM161A, TMEM161B, TMEM163, TMEM164, TMEM165, TMEM167A, TMEM167B, TMEM168, TMEM169, TMEM170A, TMEM170B, TMEM175, TMEM177, TMEM178B, TMEM179B, TMEM18, TMEM182, TMEM183A, TMEM184B, TMEM184C, TMEM185A, TMEM185B, TMEM186, TMEM187, TMEM198,
TMEM200A, TMEM201, TMEM203, TMEM205, TMEM207, TMEM208, TMEM209, TMEM214, TMEM216, TMEM217, TMEM218, TMEM219, TMEM221, TMEM222, TMEM223, TMEM229A, TMEM229B, TMEM230, TMEM231, TMEM232, TMEM234, TMEM237, TMEM238, TMEM242, TMEM243,
TMEM244, TMEM245, TMEM247, TMEM248, TMEM25, TMEM250, TMEM253, TMEM254, TMEM255B, TMEM256, TMEM256-PLSCR3, TMEM258, TMEM259, TMEM260, TMEM263, TMEM266, TMEM267, TMEM268, TMEM272, TMEM273, TMEM33, TMEM35B, TMEM37, TMEM38A, TMEM38B,
TMEM39A, TMEM39B, TMEM41A, TMEM41B, TMEM42, TMEM43, TMEM44, TMEM45A, TMEM50A, TMEM50B, TMEM51, TMEM52, TMEM53, TMEM54, TMEM59, TMEM60, TMEM62, TMEM63A, TMEM63B, TMEM63C, TMEM64, TMEM65, TMEM67, TMEM68, TMEM69,
TMEM70, TMEM74, TMEM74B, TMEM78, TMEM79, TMEM82, TMEM86A, TMEM87A, TMEM87B, TMEM8B, TMEM9, TMEM91, TMEM94, TMEM97, TMEM98, TMEM9B, TMF1, TMIE, TMIGD3, TMLHE, TMOD1, TMOD2, TMOD3, TMPO, TMPPE,
TMPRSS15, TMPRSS3, TMPRSS6, TMPRSS7, TMSB10, TMSB15A, TMSB15B, TMSB4X, TMT1A, TMT1B, TMTC1, TMTC2, TMTC3, TMTC4, TMUB1, TMUB2, TMX1, TMX2, TMX3, TMX4, TNC, TNF, TNFAIP1, TNFAIP2, TNFAIP3,
TNFAIP8, TNFRSF10A, TNFRSF10B, TNFRSF10C, TNFRSF10D, TNFRSF11A, TNFRSF12A, TNFRSF13B, TNFRSF14, TNFRSF17, TNFRSF19, TNFRSF1A, TNFRSF1B, TNFRSF21, TNFRSF8, TNFSF10, TNFSF11, TNFSF13, TNFSF13B, TNFSF14, TNFSF15, TNFSF4, TNFSF8, TNFSF9, TNIK,
TNIP1, TNIP2, TNIP3, TNK1, TNK2, TNKS, TNKS2, TNNC1, TNNC2, TNNI2, TNNI3K, TNNT1, TNNT2, TNPO1, TNPO2, TNPO3, TNRC18, TNRC6A, TNRC6B, TNRC6C, TNS1, TNS2, TNS3, TNS4, TOB1,
TOB2, TOE1, TOGARAM1, TOLLIP, TOM1, TOM1L2, TOMM20, TOMM20L, TOMM22, TOMM34, TOMM40, TOMM40L, TOMM5, TOMM6, TOMM7, TOMM70, TONSL, TOP1, TOP1MT, TOP2A, TOP2B, TOP3A, TOP3B, TOPBP1, TOPORS,
TOR1A, TOR1AIP1, TOR1AIP2, TOR1B, TOR2A, TOR3A, TOR4A, TOX, TOX2, TOX4, TP53, TP53BP1, TP53BP2, TP53I11, TP53I13, TP53INP1, TP53INP2, TP53RK, TP63, TP73, TPBG, TPCN1, TPCN2, TPD52, TPD52L1,
TPD52L2, TPGS1, TPGS2, TPI1, TPK1, TPM1, TPM3, TPM4, TPMT, TPP1, TPP2, TPPP, TPR, TPRA1, TPRG1, TPRG1L, TPRKB, TPRN, TPRX1, TPST1, TPST2, TPT1, TPX2, TRA2A, TRA2B,
TRABD, TRABD2A, TRABD2B, TRADD, TRAF1, TRAF2, TRAF3, TRAF3IP2, TRAF3IP3, TRAF4, TRAF5, TRAF6, TRAF7, TRAFD1, TRAIP, TRAJ10, TRAJ11, TRAJ12, TRAJ19, TRAJ20, TRAJ21, TRAJ22, TRAJ25, TRAJ26, TRAJ27,
TRAJ28, TRAJ3, TRAJ31, TRAJ32, TRAJ33, TRAJ34, TRAJ35, TRAJ37, TRAJ38, TRAJ4, TRAJ41, TRAJ42, TRAJ45, TRAJ46, TRAJ47, TRAJ48, TRAJ49, TRAJ50, TRAJ52, TRAJ6, TRAJ7, TRAK1, TRAK2, TRAM1, TRAM2,
TRANK1, TRAP1, TRAPPC1, TRAPPC10, TRAPPC11, TRAPPC12, TRAPPC13, TRAPPC14, TRAPPC2, TRAPPC2B, TRAPPC2L, TRAPPC3, TRAPPC3L, TRAPPC4, TRAPPC5, TRAPPC6A, TRAPPC6B, TRAPPC8, TRAPPC9, TRAT1, TRAV1-2, TRAV12-2, TRAV13-1, TRAV13-2, TRAV18,
TRAV2, TRAV20, TRAV22, TRAV23DV6, TRAV25, TRAV26-1, TRAV26-2, TRAV3, TRAV36DV7, TRAV4, TRAV40, TRAV41, TRAV5, TRAV6, TRAV8-2, TRAV8-3, TRAV8-4, TRAV8-6, TRBC2, TRBV13, TRBV14, TRBV20-1, TRBV20OR9-2, TRBV27, TRBV29-1,
TRBV9, TRDJ1, TRDJ3, TRDMT1, TRDV3, TREML2, TRERF1, TREX1, TREX2, TRGV1, TRGV2, TRGV3, TRGV4, TRGV5, TRGV9, TRIAP1, TRIB1, TRIB2, TRIB3, TRIM11, TRIM13, TRIM14, TRIM15, TRIM16, TRIM16L,
TRIM2, TRIM21, TRIM22, TRIM23, TRIM24, TRIM25, TRIM26, TRIM28, TRIM29, TRIM3, TRIM31, TRIM32, TRIM33, TRIM34, TRIM35, TRIM36, TRIM37, TRIM38, TRIM39, TRIM4, TRIM40, TRIM41, TRIM44, TRIM45, TRIM46,
TRIM47, TRIM5, TRIM52, TRIM56, TRIM59, TRIM61, TRIM62, TRIM65, TRIM66, TRIM67, TRIM68, TRIM69, TRIM7, TRIM8, TRIM9, TRIO, TRIOBP, TRIP10, TRIP11, TRIP12, TRIP13, TRIP4, TRIP6, TRIQK, TRIR,
TRIT1, TRMO, TRMT1, TRMT10A, TRMT10B, TRMT10C, TRMT11, TRMT112, TRMT13, TRMT1L, TRMT2A, TRMT2B, TRMT44, TRMT5, TRMT6, TRMT61A, TRMT61B, TRMU, TRNAU1AP, TRNP1, TRNT1, TRO, TROAP, TRPC1, TRPC4,
TRPC4AP, TRPC7, TRPM1, TRPM2, TRPM3, TRPM7, TRPM8, TRPT1, TRPV2, TRPV3, TRPV5, TRRAP, TRUB1, TRUB2, TSACC, TSC1, TSC2, TSC22D1, TSC22D2, TSC22D3, TSC22D4, TSEN15, TSEN2, TSEN34, TSEN54,
TSFM, TSG101, TSGA10, TSHR, TSHZ1, TSHZ2, TSKU, TSLIG1, TSLIG2, TSLIG3A, TSLIG3B, TSLIG3C, TSLP, TSN, TSNARE1, TSNAX, TSNAX-DISC1, TSNAXIP1, TSPAN1, TSPAN10, TSPAN12, TSPAN13, TSPAN14, TSPAN15, TSPAN16,
TSPAN17, TSPAN19, TSPAN3, TSPAN31, TSPAN33, TSPAN4, TSPAN5, TSPAN6, TSPAN7, TSPAN9, TSPOAP1, TSPYL1, TSPYL2, TSPYL4, TSR1, TSR2, TSR3, TSSC4, TSSK3, TSSK6, TST, TSTD1, TSTD2, TSTD3P, TTBK1,
TTBK2, TTC1, TTC12, TTC13, TTC14, TTC16, TTC17, TTC19, TTC21A, TTC21B, TTC22, TTC23, TTC23L, TTC24, TTC27, TTC29, TTC3, TTC31, TTC32, TTC33, TTC38, TTC39A, TTC39B, TTC39C, TTC4,
TTC5, TTC6, TTC7A, TTC7B, TTC8, TTC9, TTC9C, TTF1, TTF2, TTI1, TTI2, TTK, TTL, TTLL1, TTLL11, TTLL12, TTLL13, TTLL3, TTLL4, TTLL5, TTLL6, TTLL7, TTLL9, TTPA, TTPAL,
TTYH2, TTYH3, TUB, TUBA1A, TUBA1B, TUBA1C, TUBA4A, TUBA4B, TUBB, TUBB2A, TUBB4A, TUBB4B, TUBB6, TUBD1, TUBE1, TUBG1, TUBG2, TUBGCP2, TUBGCP3, TUBGCP4, TUBGCP5, TUBGCP6, TUFM, TUFT1, TULP2,
TULP3, TULP4, TUSC1, TUSC2, TUT1, TUT4, TUT7, TVP23A, TVP23B, TWF1, TWF2, TWIST1, TWNK, TWSG1, TXLNA, TXLNB, TXLNG, TXN, TXN2, TXNDC11, TXNDC12, TXNDC15, TXNDC16, TXNDC17, TXNDC5,
TXNDC9, TXNIP, TXNL1, TXNL4A, TXNL4B, TXNRD1, TXNRD2, TXNRD3, TYK2, TYMP, TYMS, TYRO3, TYROBP, TYSND1, TYW1, TYW1B, TYW2, TYW3, TYW5, TZMP1, U2AF1L4, U2AF2, U2SURP, UACA, UAP1,
UAP1L1, UBA1, UBA2, UBA3, UBA5, UBA52, UBA6, UBA7, UBAC1, UBAC2, UBALD1, UBALD2, UBAP1, UBAP1L, UBAP2, UBAP2L, UBASH3B, UBB, UBC, UBE2A, UBE2B, UBE2C, UBE2D1, UBE2D2, UBE2D3,
UBE2D4, UBE2E1, UBE2E2, UBE2E3, UBE2F, UBE2F-SCLY, UBE2G1, UBE2G2, UBE2H, UBE2I, UBE2J1, UBE2J2, UBE2K, UBE2L3, UBE2L5, UBE2L6, UBE2M, UBE2N, UBE2O, UBE2Q1, UBE2Q2, UBE2QL1, UBE2R2, UBE2S, UBE2T,
UBE2V1, UBE2V2, UBE2W, UBE2Z, UBE3A, UBE3B, UBE3C, UBE3D, UBE4A, UBE4B, UBFD1, UBIAD1, UBL3, UBL4A, UBL5, UBL7, UBLCP1, UBN1, UBN2, UBOX5, UBP1, UBQLN1, UBQLN2, UBQLN4, UBR1,
UBR2, UBR3, UBR4, UBR5, UBR7, UBTD1, UBTD2, UBTF, UBXN1, UBXN11, UBXN2A, UBXN2B, UBXN4, UBXN6, UBXN7, UBXN8, UCHL1, UCHL3, UCHL5, UCK1, UCK2, UCKL1, UCN3, UCP2, UEVLD,
UFC1, UFD1, UFL1, UFM1, UFSP1, UFSP2, UGCG, UGDH, UGGT1, UGGT2, UGP2, UGT1A5, UGT1A7, UGT2B17, UGT3A2, UGT8, UHMK1, UHRF1, UHRF2, UIMC1, ULBP1, ULBP3, ULK1, ULK2, ULK3,
ULK4, UMAD1, UMODL1, UMPS, UNC119, UNC119B, UNC13A, UNC13B, UNC13D, UNC45A, UNC50, UNC5A, UNC5B, UNC5C, UNC5CL, UNC79, UNC93B1, UNG, UNK, UNKL, UPF1, UPF2, UPF3A, UPF3B, UPK3A,
UPK3BL1, UPP1, UPP2, UPRT, UQCC1, UQCC2, UQCC3, UQCC4, UQCC5, UQCC6, UQCR10, UQCR11, UQCRB, UQCRC1, UQCRC2, UQCRH, UQCRQ, URB1, URB2, URGCP, URGCP-MRPS24, URM1, UROD, UROS, USB1,
USE1, USF1, USF2, USF3, USH1G, USHBP1, USO1, USP1, USP11, USP12, USP13, USP14, USP15, USP16, USP18, USP19, USP2, USP21, USP22, USP24, USP25, USP27X, USP28, USP3, USP30,
USP31, USP32, USP33, USP34, USP35, USP36, USP37, USP38, USP39, USP4, USP40, USP41P, USP42, USP43, USP44, USP45, USP46, USP48, USP49, USP5, USP51, USP53, USP54, USP6NL, USP7,
USP8, USP9X, USPL1, UST, UTP11, UTP14A, UTP15, UTP18, UTP20, UTP23, UTP25, UTP3, UTP4, UTP6, UTRN, UTS2B, UTS2R, UVRAG, UVSSA, UXS1, UXT, VAC14, VAMP1, VAMP2, VAMP3,
VAMP4, VAMP5, VAMP7, VAMP8, VANGL1, VANGL2, VAPA, VAPB, VARS1, VARS2, VASH2, VASP, VAT1, VAV1, VAV2, VAV3, VBP1, VCAM1, VCF2, VCL, VCP, VCPIP1, VCPKMT, VCX2, VDAC1,
VDAC2, VDAC3, VDR, VEGFA, VEGFB, VEGFC, VEPH1, VEZF1, VEZT, VGF, VGLL2, VGLL3, VGLL4, VHL, VILL, VIM, VIPAS39, VIPR1, VIRMA, VKORC1, VKORC1L1, VLDLR, VMA12, VMA21, VMA22,
VMAC, VMP1, VNN2, VOPP1, VPS11, VPS13A, VPS13B, VPS13C, VPS13D, VPS16, VPS18, VPS25, VPS26A, VPS26B, VPS26C, VPS28, VPS29, VPS33A, VPS33B, VPS35, VPS35L, VPS36, VPS37A, VPS37B, VPS37C,
VPS37D, VPS39, VPS41, VPS45, VPS4A, VPS4B, VPS50, VPS51, VPS52, VPS53, VPS54, VPS72, VPS8, VPS9D1, VRK1, VRK2, VRK3, VRTN, VSIG1, VSIG10, VSIG8, VSIR, VSNL1, VSTM2A, VSTM2L,
VSTM4, VSTM5, VSX1, VTA1, VTI1A, VTI1B, VTN, VWA2, VWA5A, VWA5B2, VWA7, VWA8, VWC2L, VWCE, VWDE, VXN, WAC, WAPL, WARS1, WARS2, WAS, WASF1, WASF2, WASF3, WASHC2A,
WASHC2C, WASHC3, WASHC4, WASHC5, WASL, WBP1, WBP11, WBP1L, WBP2, WBP2NL, WBP4, WDCP, WDFY1, WDFY2, WDFY3, WDFY4, WDHD1, WDPCP, WDR1, WDR11, WDR12, WDR13, WDR17, WDR18, WDR19,
WDR20, WDR24, WDR25, WDR26, WDR27, WDR3, WDR31, WDR33, WDR35, WDR36, WDR37, WDR38, WDR4, WDR41, WDR43, WDR44, WDR45, WDR45B, WDR46, WDR47, WDR48, WDR5, WDR53, WDR54, WDR55,
WDR59, WDR5B, WDR6, WDR62, WDR64, WDR7, WDR70, WDR73, WDR74, WDR75, WDR76, WDR77, WDR81, WDR82, WDR83, WDR83OS, WDR87, WDR89, WDR90, WDR91, WDR93, WDSUB1, WDTC1, WEE1, WFDC10A,
WFDC2, WFDC3, WFS1, WHAMM, WHR1, WHRN, WIF1, WIPF1, WIPF2, WIPF3, WIPI1, WIPI2, WIZ, WLS, WNK1, WNK2, WNK3, WNT1, WNT10A, WNT10B, WNT2B, WNT5A, WNT5B, WNT7B, WNT8A,
WRAP53, WRAP73, WRN, WRNIP1, WSB1, WSCD1, WSCD2, WTAP, WWC1, WWC2, WWC3, WWOX, WWP1, WWP2, WWTR1, XAB2, XAF1, XBP1, XCR1, XDH, XIAP, XIRP1, XK, XKR6, XKR8,
XKR9, XKRX, XPA, XPC, XPNPEP1, XPNPEP3, XPO1, XPO4, XPO5, XPO6, XPO7, XPOT, XPR1, XRCC1, XRCC2, XRCC3, XRCC4, XRCC5, XRCC6, XRN1, XRN2, XRRA1, XTBD1, XXYLT1, XYLB,
XYLT1, XYLT2, YAE1, YAF2, YAP1, YARS1, YARS2, YBEY, YBX1, YBX2, YBX3, YDJC, YEATS2, YEATS4, YES1, YIF1A, YIF1B, YIPF1, YIPF2, YIPF3, YIPF4, YIPF5, YIPF6, YIPF7, YJU2,
YJU2B, YKT6, YLPM1, YME1L1, YOD1, YPEL1, YPEL2, YPEL3, YPEL5, YRDC, YTHDC1, YTHDC2, YTHDF1, YTHDF2, YTHDF3, YWHAB, YWHAE, YWHAG, YWHAH, YWHAQ, YWHAZ, YY1, YY1AP1, ZACN, ZAR1L,
ZBBX, ZBED11, ZBED3, ZBED4, ZBED5, ZBED6, ZBED8, ZBED8L, ZBP1, ZBTB1, ZBTB10, ZBTB11, ZBTB12, ZBTB14, ZBTB16, ZBTB17, ZBTB18, ZBTB2, ZBTB20, ZBTB21, ZBTB22, ZBTB24, ZBTB25, ZBTB26, ZBTB3,
ZBTB32, ZBTB33, ZBTB34, ZBTB35, ZBTB37, ZBTB38, ZBTB39, ZBTB4, ZBTB40, ZBTB41, ZBTB42, ZBTB43, ZBTB44, ZBTB45, ZBTB47, ZBTB48, ZBTB49, ZBTB5, ZBTB6, ZBTB7B, ZBTB7C, ZBTB8A, ZBTB9, ZC2HC1A, ZC2HC1C,
ZC3H10, ZC3H11A, ZC3H11D, ZC3H12A, ZC3H12C, ZC3H12D, ZC3H13, ZC3H14, ZC3H15, ZC3H18, ZC3H3, ZC3H4, ZC3H6, ZC3H7A, ZC3H7B, ZC3HAV1, ZC3HC1, ZC4H2, ZCCHC10, ZCCHC12, ZCCHC14, ZCCHC17, ZCCHC18, ZCCHC2, ZCCHC24,
ZCCHC4, ZCCHC7, ZCCHC8, ZCCHC9, ZCRB1, ZCWPW1, ZCWPW2, ZDBF2, ZDHHC1, ZDHHC12, ZDHHC13, ZDHHC14, ZDHHC15, ZDHHC16, ZDHHC17, ZDHHC18, ZDHHC2, ZDHHC20, ZDHHC21, ZDHHC23, ZDHHC24, ZDHHC3, ZDHHC4, ZDHHC5, ZDHHC6,
ZDHHC7, ZDHHC8, ZDHHC9, ZEB1, ZEB2, ZER1, ZFAND1, ZFAND2A, ZFAND2B, ZFAND3, ZFAND4, ZFAND5, ZFAND6, ZFAT, ZFC3H1, ZFHX2, ZFP1, ZFP14, ZFP2, ZFP3, ZFP30, ZFP36, ZFP36L1, ZFP36L2, ZFP37,
ZFP41, ZFP57, ZFP62, ZFP64, ZFP69, ZFP69B, ZFP90, ZFP91, ZFP91-CNTF, ZFPL1, ZFPM2, ZFR, ZFTA, ZFTRAF1, ZFX, ZFYVE1, ZFYVE16, ZFYVE19, ZFYVE21, ZFYVE26, ZFYVE27, ZFYVE28, ZFYVE9, ZGPAT, ZGRF1,
ZHX1, ZHX1-C8orf76, ZHX2, ZHX3, ZIC2, ZIK1, ZKSCAN1, ZKSCAN2, ZKSCAN3, ZKSCAN4, ZKSCAN5, ZKSCAN7, ZKSCAN8, ZMAT1, ZMAT2, ZMAT3, ZMAT5, ZMIZ1, ZMIZ2, ZMPSTE24, ZMYM1, ZMYM2, ZMYM4, ZMYM5, ZMYM6,
ZMYND10, ZMYND11, ZMYND12, ZMYND15, ZMYND19, ZMYND8, ZNF10, ZNF100, ZNF101, ZNF106, ZNF107, ZNF117, ZNF12, ZNF121, ZNF132, ZNF133, ZNF134, ZNF136, ZNF138, ZNF14, ZNF140, ZNF141, ZNF142, ZNF143, ZNF146,
ZNF148, ZNF155, ZNF16, ZNF160, ZNF165, ZNF169, ZNF17, ZNF174, ZNF175, ZNF177, ZNF18, ZNF180, ZNF181, ZNF182, ZNF184, ZNF185, ZNF189, ZNF19, ZNF195, ZNF197, ZNF2, ZNF20, ZNF200, ZNF202, ZNF205,
ZNF207, ZNF211, ZNF212, ZNF213, ZNF214, ZNF215, ZNF217, ZNF219, ZNF221, ZNF222, ZNF223, ZNF224, ZNF225, ZNF226, ZNF227, ZNF23, ZNF230, ZNF232, ZNF233, ZNF234, ZNF235, ZNF236, ZNF239, ZNF24, ZNF248,
ZNF25, ZNF250, ZNF251, ZNF253, ZNF254, ZNF256, ZNF257, ZNF26, ZNF260, ZNF263, ZNF264, ZNF266, ZNF267, ZNF268, ZNF273, ZNF274, ZNF275, ZNF276, ZNF277, ZNF28, ZNF280A, ZNF280B, ZNF280C, ZNF280D, ZNF281,
ZNF282, ZNF283, ZNF284, ZNF285, ZNF286A, ZNF286B, ZNF292, ZNF296, ZNF3, ZNF30, ZNF300, ZNF302, ZNF304, ZNF311, ZNF316, ZNF317, ZNF318, ZNF319, ZNF32, ZNF320, ZNF321P, ZNF322, ZNF324, ZNF324B, ZNF326,
ZNF329, ZNF331, ZNF333, ZNF335, ZNF337, ZNF33A, ZNF33B, ZNF34, ZNF341, ZNF343, ZNF345, ZNF346, ZNF35, ZNF350, ZNF354A, ZNF354B, ZNF354C, ZNF358, ZNF362, ZNF366, ZNF367, ZNF37A, ZNF383, ZNF384, ZNF385A,
ZNF391, ZNF394, ZNF395, ZNF396, ZNF397, ZNF398, ZNF404, ZNF407, ZNF408, ZNF41, ZNF410, ZNF414, ZNF416, ZNF417, ZNF418, ZNF419, ZNF420, ZNF423, ZNF425, ZNF426, ZNF428, ZNF429, ZNF430, ZNF431, ZNF432,
ZNF433, ZNF436, ZNF438, ZNF44, ZNF440, ZNF441, ZNF442, ZNF443, ZNF444, ZNF445, ZNF446, ZNF449, ZNF45, ZNF451, ZNF460, ZNF461, ZNF462, ZNF467, ZNF468, ZNF470, ZNF473, ZNF48, ZNF480, ZNF484, ZNF485,
ZNF486, ZNF487, ZNF488, ZNF490, ZNF491, ZNF492, ZNF493, ZNF496, ZNF497, ZNF500, ZNF501, ZNF502, ZNF503, ZNF507, ZNF510, ZNF511, ZNF511-PRAP1, ZNF512, ZNF512B, ZNF513, ZNF514, ZNF516, ZNF517, ZNF518A, ZNF518B,
ZNF519, ZNF521, ZNF524, ZNF525, ZNF526, ZNF527, ZNF528, ZNF529, ZNF530, ZNF532, ZNF536, ZNF540, ZNF543, ZNF544, ZNF547, ZNF548, ZNF549, ZNF550, ZNF551, ZNF552, ZNF554, ZNF555, ZNF557, ZNF558, ZNF559,
ZNF561, ZNF562, ZNF563, ZNF564, ZNF565, ZNF566, ZNF567, ZNF568, ZNF569, ZNF57, ZNF570, ZNF571, ZNF572, ZNF573, ZNF574, ZNF575, ZNF576, ZNF579, ZNF580, ZNF581, ZNF582, ZNF584, ZNF585A, ZNF585B, ZNF586,
ZNF587, ZNF587B, ZNF589, ZNF592, ZNF593, ZNF594, ZNF596, ZNF597, ZNF598, ZNF599, ZNF600, ZNF605, ZNF606, ZNF607, ZNF608, ZNF609, ZNF611, ZNF613, ZNF614, ZNF615, ZNF616, ZNF618, ZNF619, ZNF620, ZNF621,
ZNF622, ZNF623, ZNF624, ZNF625, ZNF625-ZNF20, ZNF627, ZNF628, ZNF629, ZNF630, ZNF638, ZNF639, ZNF641, ZNF644, ZNF646, ZNF649, ZNF652, ZNF653, ZNF654, ZNF655, ZNF658, ZNF66, ZNF664, ZNF668, ZNF669, ZNF670,
ZNF670-ZNF695, ZNF671, ZNF672, ZNF674, ZNF675, ZNF678, ZNF680, ZNF682, ZNF684, ZNF687, ZNF688, ZNF689, ZNF69, ZNF691, ZNF692, ZNF695, ZNF696, ZNF697, ZNF699, ZNF7, ZNF70, ZNF700, ZNF701, ZNF703, ZNF704,
ZNF705A, ZNF706, ZNF707, ZNF708, ZNF709, ZNF71, ZNF710, ZNF711, ZNF713, ZNF714, ZNF717, ZNF718, ZNF721, ZNF724, ZNF726, ZNF727, ZNF732, ZNF736, ZNF737, ZNF74, ZNF740, ZNF746, ZNF747, ZNF749, ZNF75A,
ZNF75D, ZNF76, ZNF761, ZNF763, ZNF764, ZNF765, ZNF766, ZNF768, ZNF770, ZNF771, ZNF772, ZNF773, ZNF774, ZNF775, ZNF776, ZNF777, ZNF778, ZNF780A, ZNF780B, ZNF782, ZNF783, ZNF784, ZNF785, ZNF786, ZNF787,
ZNF788P, ZNF789, ZNF79, ZNF790, ZNF791, ZNF792, ZNF793, ZNF799, ZNF8, ZNF800, ZNF804A, ZNF805, ZNF808, ZNF81, ZNF816, ZNF821, ZNF823, ZNF827, ZNF829, ZNF83, ZNF830, ZNF836, ZNF837, ZNF839, ZNF84,
ZNF841, ZNF843, ZNF844, ZNF845, ZNF846, ZNF85, ZNF850, ZNF852, ZNF860, ZNF862, ZNF865, ZNF875, ZNF878, ZNF879, ZNF891, ZNF90, ZNF91, ZNF92, ZNF93, ZNF98, ZNFX1, ZNG1A, ZNG1C, ZNG1E, ZNHIT1,
ZNHIT2, ZNHIT3, ZNHIT6, ZNRD2, ZNRF1, ZNRF2, ZNRF3, ZP1, ZP3, ZPBP, ZPBP2, ZPR1, ZRANB2, ZRANB3, ZRSR2, ZSCAN10, ZSCAN12, ZSCAN16, ZSCAN18, ZSCAN2, ZSCAN20, ZSCAN21, ZSCAN22, ZSCAN23, ZSCAN25,
ZSCAN26, ZSCAN29, ZSCAN30, ZSCAN31, ZSCAN32, ZSCAN5A, ZSCAN9, ZSWIM1, ZSWIM3, ZSWIM4, ZSWIM5, ZSWIM6, ZSWIM7, ZSWIM8, ZSWIM9, ZUP1, ZW10, ZWILCH, ZWINT, ZXDC, ZYG11A, ZYG11B, ZYX, ZZEF1, ZZZ3

Transcription factor: IRF4 (interferon regulatory factor 4)
